MRPL24 (Homo sapiens): relations recorded in MSigDB transcription factor motif sets

MRPL24 has its expression controlled by CEBPA; ELF1; ETS2; STAT4; STAT5A; STAT5B; STAT6.